cell migration involved in sprouting angiogenesis
Gallus gallus, Gene Ontology annotations

The orderly movement of endothelial cells into the extracellular matrix in order to form new blood vessels involved in sprouting angiogenesis.

Identifier: GO:0002042
Parent terms: is a blood vessel endothelial cell migration; part of sprouting angiogenesis
Aspect: biological process
Evidence codes: IEA electronic annotation

Genes annotated directly: involved in, IEA (13):
- GPLD1 (glycosylphosphatidylinositol specific phospholipase D1)
- CLEC14A (C-type lectin domain containing 14A)
- EHD4 (EH domain containing 4)
- SRF (serum response factor)
- ROBO1 (roundabout guidance receptor 1)
- GREM1 (gremlin 1, DAN family BMP antagonist)
- SLIT2 (slit guidance ligand 2)
- NR4A1 (nuclear receptor subfamily 4 group A member 1)
- MICALL1 (MICAL like 1)
- EGR3 (early growth response 3)
- MMRN2 (multimerin 2)
- PACSIN2 (protein kinase C and casein kinase substrate in neurons 2)
- CDH5 (cadherin 5)
